# SRPK3 (SRSF protein kinase 3)

Organism: Homo sapiens
Source: KEA3, BioGRID 2021 library
Content: binding partners from BioGRID

Interacting proteins (61):
BRIX1 CAND1 CCDC137 CCDC86 CDC40 DDX21 DDX54 DHX15 DHX9 EBNA1BP2 EXOSC1 EXOSC5 FBXO7 FTSJ3 GAR1 GNL3 HNRNPM HNRNPR HSP90AA1 KRR1 LLPH LUC7L MAPK12 MYBBP1A NOC3L
NOP10 NOP2 NOP56 NUCLEOLIN PCBP1 PDCD11 PHF5A PRKRA PRP4K RBM34 RBM39 RBMX RRP15 RRP1B RSL1D1 SF3B4 SF3B5 SNRNP70 SNRPA SNRPB SNRPC SNRPD1 SNU13 SON SREK1
SRPK1 SRRM1 SRRM2 SRSF1 SRSF3 SRSF4 SRSF6 STAU1 THRAP3 U2AF1 YBX3
